metal ion transport
Aspergillus nidulans FGSC A4, Gene Ontology annotations

The directed movement of metal ions, any metal ion with an electric charge, into, out of or within a cell, or between cells, by means of some agent such as a transporter or pore.

Identifier: GO:0030001
Parent terms: is a monoatomic cation transport
Child terms with annotated genes: transition metal ion transport (46); potassium ion transport (13); sodium ion transport (15); calcium ion transport (25); magnesium ion transport (11)
Aspect: biological process
Evidence codes: IEA electronic annotation

Genes annotated directly: involved in, IEA (27):
- ANIA_11138 (magnesium transporter CorA family protein)
- zrfC (putative ZIP Zinc transporter)
- ANIA_03988 (uncharacterized protein)
- ANIA_11215 (uncharacterized protein)
- ANIA_05668 (metal homeostatis BSD2 family protein)
- ANIA_08334 (uncharacterized protein)
- ANIA_07673 (Zn(2+) transporter YKE4)
- ANIA_05633 (uncharacterized protein)
- ANIA_03231 (magnesium transporter CorA family protein)
- ANIA_06468 (uncharacterized protein)
- ANIA_10178 (uncharacterized protein)
- ANIA_00782 (ankyrin repeat protein)
- ANIA_00042 (putative CorA family metal ion transporter)
- ANIA_08874 (dynamin-related GTPase DNM1)
- ANIA_05394 (uncharacterized protein)
- ANIA_10136 (putative potassium transporter)
- ANIA_06940 (magnesium transporter CorA family protein)
- ANIA_10203 (putative ZIP family zinc transporter)
- zrfD (putative plasma membrane zinc ion transporter)
- ANIA_06216 (Mn(2+) transporter ATX2)
- ANIA_06960 (uncharacterized protein)
- ANIA_05856 (uncharacterized protein)
- ANIA_06088 (uncharacterized protein)
- ANIA_06481 (uncharacterized protein)
- zrfA (high-affinity Zn(2+) transporter ZRT1)
- zrfB (low-affinity Zn(2+) transporter ZRT2)
- ANIA_08536 (uncharacterized protein)

Further genes annotated to more specific terms (85):
ANIA_05347, ANIA_11011, ANIA_01133, ANIA_04990, ANIA_01795, ANIA_03837, ANIA_10982, ANIA_06053, ANIA_03813, ANIA_06400, ANIA_02827, ANIA_07662, ANIA_06299, ANIA_00471, ANIA_07981, gem1, ANIA_00773, mirC, ANIA_05167, ANIA_06642, ANIA_05821, ANIA_07250, ANIA_10893, ANIA_04814, ANIA_04478,
ANIA_02934, ANIA_08029, ANIA_10876, pmr1, ANIA_03209, ANIA_04508, ANIA_10250, mirB, pmcA, ANIA_08966, ANIA_01093, pmcB, ANIA_04131, ANIA_09146, mrsA, ctpA, ANIA_01920, ANIA_05367, ANIA_08956, ANIA_05187, ANIA_08499, ANIA_02218, ANIA_10343, ANIA_01628, ANIA_03208,
ANIA_03681, ANIA_01290, ANIA_03781, ANIA_01022, cch1, ANIA_09023, ANIA_05088, ANIA_04906, ANIA_02288, ANIA_05743, ANIA_08842, ANIA_07571, ANIA_06845, ANIA_01076, ANIA_03117, hmt1, ANIA_06690, sit1, ANIA_07510, ANIA_02947, ANIA_07173, ANIA_10235, ANIA_05636, ANIA_07826, pmcC,
atm1, ANIA_02977, ANIA_11107, ANIA_00924, ANIA_07518, yvc1, mirA, ANIA_05035, ANIA_06986, ANIA_06115
